Organism: Homo sapiens
Source: TransmiR v3, ChIP-seq

Level 1: binding at a predicted promoter (6):
hsa-mir-10393, hsa-mir-12136, hsa-mir-4530, hsa-mir-6784, hsa-mir-6799, hsa-mir-760

Level 2: binding at a promoter supported by high-throughput data (4):
- hsa-mir-4485
- hsa-mir-4745
- hsa-mir-6755
- hsa-mir-6769a

Transcription factor: TRRAP (transformation/transcription domain associated protein)
